Organism: Mus musculus
Source: MSigDB 2026.2.Mm, Mammalian Phenotype Ontology

Members (481):
1600014C10Rik, 2310039L15Rik, Aars1, Abca4, Abcb1a, Abcd1, Abcd2, Acbd5, Acer3, Adgrv1, Aff1, Afg3l2, Aga, Agtpbp1, Ahi1, Aifm1, Aipl1, Alg10, Alms1, Als2, Ank1, Ank3, Ankfy1, Anxa11, Ap1g1,
Ap5z1, Apaf1, Apoe, Ar, Arcn1, Arl2bp, Arsa, Arsb, Arsg, Asic3, Aspa, Asrgl1, Atcay, Atm, Atoh1, Atp1b2, Atp2b2, Atp6ap1, Atp7b, Atp8a2, Atp8b1, Atrn, Atxn3, Atxn7, Barhl1,
Bbs10, Bcl2, Bmi1, Borcs7, Bsg, C1qtnf5, Cacna1a, Cacna1d, Cacna1f, Cacna1g, Cacna2d2, Casp3, Cav1, Ccdc66, Ccl2, Ccr2, Cct2, Cd40lg, Cd46, Cdc14a, Cdh23, Cdkn2d, Cdnf, Celsr1, Cep250,
Cep290, Cerkl, Cers1, Cfap276, Chm, Chp1, Cib2, Cisd2, Clcc1, Clcn1, Clcn2, Clcn3, Clcn7, Cldn11, Cldn14, Cldn9, Clec16a, Clic5, Cln6, Cln8, Clp1, Cmah, Cnga1, Cnga3, Cngb1,
Cngb3, Cnp, Cntf, Cntnap4, Cobl, Col25a1, Coq8a, Coq9, Cp, Cpe, Crb1, Crmp1, Crocc, Crx, Csf1r, Ctf1, Ctnna1, Ctsd, Cx3cr1, Cyp4v3, Dctn1, Dhtkd1, Dnajc5, Dock3, Dram2,
Dst, Dync1h1, Edaradd, Ednrb, Eef1a2, Elmod3, Elovl4, Elp2, Epg5, Epm2a, Erbb3, Ercc1, Ercc6, Ercc8, Espn, Esr2, Fam151b, Fam161a, Fasl, Fbxo2, Fig4, Flt1, Folh1, Fscn2, Fshr,
Fuca1, Fus, Fzd4, Gabra5, Gabrb2, Gabrb3, Galc, Gars1, Gata3, Gcdh, Gdap1, Gfi1, Gigyf2, Gja10, Gjb1, Gjb6, Gjc2, Glb1, Gli3, Gmppa, Gnat2, Gngt1, Gnptab, Gphn, Gpr37,
Gpr75, Gpx1, Gria2, Grid1, Grid2, Grk1, Grn, Grxcr1, Gt(ROSA)26Sor, Guca1a, Gucy2e, Hap1, Herc1, Herc2, Hexb, Hfe, Hgf, Hgs, Hgsnat, Hltf, Hpca, Hpdl, Hprt1, Hsd17b4, Hsp90aa1,
Hspb8, Htra2, Htt, Idua, Ighmbp2, Il33, Ildr1, Impg2, Inpp4a, Inpp5a, Iqcb1, Ireb2, Irs2, Jhy, Kcnd3, Kcne1, Kcnj10, Kcnma1, Kcnq1, Kcnq4, Kif1a, Kit, Kl, Klc1, Klc2,
Lancl1, Lgi1, Lgr4, Lhfpl5, Loxhd1, Lpcat1, Lpin1, Lpo, Lrat, Lrp5, Lrp8, Lrsam1, Ltn1, Lynx1, Lztfl1, Mag, Man2c1, Map1a, Map3k1, Mapt, Marchf7, Marveld1, Marveld2, Matr3, Mavs,
Mcoln3, Mdga2, Mef2d, Mertk, Mettl23, Mfrp, Mfsd8, Mgrn1, Mir96, Mitf, Mpv17, Mpz, Mpzl2, Mrpl3, Msi1, Msrb3, Mtcl1, Mtmr2, Mtnr1a, Myo15a, Myo3a, Myo6, Myo7a, Naglu, Ndp,
Ndrg1, Ndufa1, Ndufs4, Nefh, Nefm, Nemf, Nfe2l2, Ngfr, Nhlrc1, Nkx6-2, Nmnat1, Nmnat2, Nos2, Npas4, Npc1, Npc2, Nphp1, Nphp4, Nrl, Ntrk2, Ntrk3, Ocm, Ogg1, Opa1, Opa3,
Optn, Oxr1, Park7, Parl, Pax8, Pcare, Pcdh15, Pcdha9, Pde6a, Pde6b, Pde6c, Pdgfrb, Pex1, Pex13, Pfdn5, Pgam5, Pitpna, Pitrm1, Pjvk, Pla2g6, Plp1, Plscr5, Pmp22, Polg, Pou1f1,
Pou3f4, Pou4f2, Pou4f3, Ppargc1a, Ppip5k2, Ppt1, Prcd, Prickle3, Prkn, Prnp, Prom1, Prph2, Prps1, Prss56, Psap, Psen1, Ptbp2, Ptgdr, Ptms, Ptpn6, Ptprq, Pycr2, Qki, Rab18, Rab28,
Rb1, Rbp3, Rd3, Rdx, Reep1, Reep6, Reln, Rest, Retreg1, Rho, Rom1, Rora, Rorb, Rp1, Rp1l1, Rpe65, Rpgr, Rpgrip1, Rreb1, Rtbdn, S1pr2, Sacs, Sbf2, Scarb2, Scn8a,
Scyl1, Sdccag8, Setx, Sh3pxd2b, Sh3tc2, Sil1, Slc12a6, Slc12a7, Slc18a2, Slc19a2, Slc19a3, Slc1a3, Slc1a4, Slc24a1, Slc26a4, Slc26a5, Slc33a1, Slc4a7, Slc6a6, Slc7a8, Slc8a3, Slc9a1, Slc9a6, Smpd1, Smpx,
Sod1, Sod2, Sorl1, Sox10, Sox2, Spata7, Spg11, Spg7, Sptbn2, Sptbn4, Sptssb, Srr, Srrm3, Srrm4, Stambp, Stard9, Stmn1, Stra6, Stub1, Stxbp1, Stxbp5l, Sun1, Syne4, Synj2, Taco1,
Tardbp, Tbce, Tecpr2, Thrb, Tmc1, Tmem106b, Tmem135, Tmem138, Tmem184b, Tmem63b, Tmie, Tmprss3, Tmtc4, Tomt, Tor1a, Tpp1, Tprn, Trim2, Trp73, Trpv4, Ttll3, Ttpa, Tub, Tubb4a, Tubgcp4,
Tulp1, Twnk, Ubap1, Ubb, Ube4b, Uchl1, Uchl3, Ush1c, Ush1g, Ush2a, Usp14, Usp53, Vac14, Vapb, Vcp, Vegfa, Vegfb, Vim, Vldlr, Vps35, Vps54, Wdr45, Wfs1, Whrn, Wwox,
Yap1, Zbtb20, Zfp106, Zfp212, Zfp597, Zfyve26

Gene list: MP_NEURODEGENERATION
a retrogressive impairment of function or destruction of neural tissue
Exact source: MP:0002229
